Organism: Dictyostelium discoideum
Source: Gene Ontology annotations
Aspect: biological process
Evidence codes: IBA biological aspect of ancestor

Genes annotated directly: involved in, IBA (10):
fpaA, DDB_G0290985, DDB_G0287415, DDB_G0284889, DDB_G0276529, DDB_G0285177, fpaB-2, DDB_G0280895, DDB_G0268536, fpaB-1

GO term: SCF-dependent proteasomal ubiquitin-dependent protein catabolic process
The chemical reactions and pathways resulting in the breakdown of a protein or peptide by hydrolysis of its peptide bonds, initiated by the covalent attachment of ubiquitin, with ubiquitin-protein ligation catalyzed by an SCF (Skp1/Cul1/F-box protein) complex, and mediated by the proteasome.
Identifier: GO:0031146
Synonyms: SCF-dependent proteasomal ubiquitin-dependent protein breakdown; SCF-dependent proteasomal ubiquitin-dependent protein catabolism; SCF-dependent proteasomal ubiquitin-dependent protein degradation
Parent terms: is a proteasome-mediated ubiquitin-dependent protein catabolic process
